Organism: Homo sapiens
Source: Enrichr library Rummagene transcription factors
Set type: gene sets mined from supplementary tables of open-access papers
Resource: https://rummagene.com/

Genes (163):
ABAT, ABCG1, ABTB2, ADAM12, ADAMTS1, ADD3, ADGRD1, ADRA2A, AKIP1, ALCAM, ANTXR2, ANXA2, ANXA2P2, APH1B, APLNR, ARHGAP10, ARHGAP22, ATP1A2, BASP1, BMPER, CA12, CAST, CD44, CD99, CER1,
CGNL1, CLGN, CLSTN2, CLU, CNKSR3, COL12A1, COL1A2, COL2A1, CPLX2, CRACDL, CTIF, DEPP1, DYNC1H1, DYRK2, EFNB2, ELL2, ENPP1, EYA1, EYA4, FAM171A1, FAM78A, FGFR1, FHOD3, FKBP7, FLNB,
FOXL1, FOXP1, FRMD6, G0S2, GADD45G, GCNT2, HEPH, HS6ST1, JCAD, JPT1, KIF26B, LHFPL6, LIMCH1, LRCH1, MAF, MAML3, MAP1B, MEIS1, MEX3A, MID1, MN1, MORC4, MRPS6, MSANTD3-TMEFF1, MYO10,
MYOCD, MYOF, NAV1, NCAM1, NHS, NMU, NNAT, NPY, NRP2, NSMCE3, NTF3, NUDT10, NUDT11, OLFM4, OLFML2A, PAMR1, PAPPA, PCDH8, PDE4DIP, PFN2, PGA3, PGA4, PGA5, PIK3R3, PLCD1,
PRSS23, PTCH1, PTPRM, RAB11FIP4, RASL10B, RDH10, RELN, RFTN1, RFTN2, RIOX2, RIPK2, RIPPLY1, RND3, SASH1, SDC2, SEC22B, SEMA5B, SEPTIN11, SGK1, SHROOM3, SIX1, SLC22A23, SMIM14, SNAP91, SOX12,
SOX4, SPARC, SPHK1, SPIN4, SPOCK3, SPSB4, SPTLC3, SSTR2, STC1, STIM2, STK10, SULF1, TANC1, TCF15, TGFB2, TLE1, TMEFF1, TMEM120B, TMEM132B, TP53INP1, TRH, TRIM45, TRPC6, TSPAN5, TUBB3,
TWIST1, UBXN4, UPP1, UST, WIF1, ZFP36L2, ZFYVE1, ZIC2, ZMAT4, ZNF106, ZNF248, ZNF512, ZNF608

Set: PMC6814198-NIHMS1538462-supplement-2.xlsx-LateUp 162genes-MEOX1 MEOX1
Study: PMC6814198
